b cell homeostasis
Homo sapiens, Harmonizome dataset GO Biological Process Annotations 2015

The process of regulating the proliferation and elimination of B cells such that the total number of B cells within a whole or part of an organism is stable over time in the absence of an outside stimulus. (Gene Ontology, GO_0001782)

Link: http://amigo.geneontology.org/amigo/term/GO:0001782
Set type: biological process

Genes (24):
- ABL1 (ABL proto-oncogene 1, non-receptor tyrosine kinase)
- BAK1 (BCL2 antagonist/killer 1)
- BAX (BCL2 associated X, apoptosis regulator)
- BCL2 (BCL2 apoptosis regulator)
- BCL2L11 (BCL2 like 11)
- CASP3 (caspase 3)
- FOXP3 (forkhead box P3)
- GAPT (GRB2 binding adaptor protein, transmembrane)
- HIF1A (hypoxia inducible factor 1 subunit alpha)
- IKBKB (inhibitor of nuclear factor kappa B kinase subunit beta)
- IKBKG (inhibitor of nuclear factor kappa B kinase regulatory subunit gamma)
- LYN (LYN proto-oncogene, Src family tyrosine kinase)
- MEF2C (myocyte enhancer factor 2C)
- NCKAP1L (NCK associated protein 1 like)
- PIK3CD (phosphatidylinositol-4,5-bisphosphate 3-kinase catalytic subunit delta)
- PPP2R3C (protein phosphatase 2 regulatory subunit B''gamma)
- RC3H1 (ring finger and CCCH-type domains 1)
- RC3H2 (ring finger and CCCH-type domains 2)
- SH2B2 (SH2B adaptor protein 2)
- SPNS2 (SPNS lysolipid transporter 2, sphingosine-1-phosphate)
- TNFAIP3 (TNF alpha induced protein 3)
- TNFRSF13B (TNF receptor superfamily member 13B)
- TNFRSF13C (TNF receptor superfamily member 13C)
- TNFSF13B (TNF superfamily member 13b)
